Set: modulation of excitatory postsynaptic potential
Species: Homo sapiens
Database: Harmonizome dataset GO Biological Process Annotations 2023
Link: http://amigo.geneontology.org/amigo/term/GO_0098815
Set type: biological process
Association: gene-biological process associations from curated gene annotations
Measurement: association by literature curation

Genes (32):
NETO1, GRIN2B, NLGN2, NLGN3, NLGN4X, TMEM108, APP, SLC8A2, RIMS2, CHRNA7, RELN, SLC8A3, CBLN1, SHANK1, NRXN1, RIMS1, GRIN1, WNT7A, GRIN2D, SHANK3, PRKCZ, CUX2, STX1B, PTK2B, MTMR2,
GRIN2C, LRRK2, DLG4, GRIN2A, PTEN, TMEM25, NLGN1
